FANCG
Homo sapiens, miEAA, miRTarBase mature

microRNAs (3):
hsa-miR-193b-3p, hsa-miR-23a-3p, hsa-miR-744-5p
